NEUROG3 (neurogenin 3)
Homo sapiens, ChEA3 tissue library, other lower GI

Content: genes co-expressed with the factor in samples of this tissue

Co-expressed genes (300):
FOXA3, FGFR4, NECTIN1, EFNA2, AC009014.3, MYH14, ARHGEF10L, LRP5, EPHB2, CEBPA, CDX2, ST14, HNF4A, FEV, INSM1, NEURL1, ISX, PLEKHA6, GPR142, ZFPM1, C2orf72, PRDM16, REEP6, HNF1A, SLC39A5,
CRYBA2, CHRM4, STARD10, MNX1, TFF3, GATA5, FGFR3, CHGA, SRC, SPNS2, AKAP1, ABR, PPP1R1B, RXRA, PLEKHG6, EFNB1, ERBB2, TSPAN7, FOXA1, VILL, USH1C, GATA6, NHERF1, DOK4, B3GNT3,
FOXP4, CAMSAP3, MLN, CDK18, LGALS4, CYP2S1, WNK2, PRXL2B, PITX2, HMGA1, MMP15, GPR119, UCN3, MISP, PGM1, ACVR1B, TMEM164, RPL7P3, RFLNA, PIK3C2B, EPPK1, CDC42EP5, PLCB3, ZNF219, MAPK13,
LMTK1, REPIN1, ESPN, PTK2B, NRARP, DDC, REG4, CDHR5, PPP1R1A, PTPRF, MYO18A, SOX9, CHP2, OGDH, ITLN1, FOXF2, AC243734.1, CALM3, CENPVL3, SIPA1L3, SLC45A3, GUCD1, PAX4, CRYL1, TMPRSS2,
THRA, SYNPO, NIPSNAP1, EFHD2, MYO7B, FCGRT, ITPKA, CARD10, SCT, HADH, SLC6A7, PITX1, PCK2, ITM2C, GNA11, PLXNA2, PADI2, HMGCS2, NPC1L1, CENPVL1, RP11-141O19.1, CGN, GPR148, FAM163B, DHRS7C,
ZNF511-PRAP1, KCNK5, ALDH1B1, CPLX2, SACK1E, FCAMR, LRATD1, BAHCC1, DUSP26, ACSS1, SYT13, MYO1D, VIL1, HIRA, CCL25, BTBD17, KIF1C, OTC, PKD1P5, CHST13, PKLR, MLXIPL, ADAP1, GATA4, MGAT4B,
IL22RA1, TMT1B, IL17RE, EPHX2, ILRUN, AMN, GRK2, SSTR3, GPRIN2, JADE2, MINK1, GPD1, ATOH1, NKX2-3, NHSL3, PHRF1, TMEM179, ARHGAP27, RAVER1, CEP170B, ITPR3, SSTR5, CORO2A, GOLM1, ARID3A,
DUSP16, PRAG1, CELF3, ESPL1, DHRS11, ACO2, AC007325.2, CMIP, STK11, COL2A1, FBXO2, MYRF, LGALS2, TMEM150B, CRAT, VSTM2B, EXOC3, DAB2IP, ANKRD63, MFN2, SLC9A3, TMEM176A, GMDS, NHSL1, JPH2,
SPINK4, HMX2, PLAGL2, PRR15L, RPS6KA1, ALDH18A1, PKMP2, ANO9, INAVA, PPIF, CHAT, CNNM4, FOXO6, TINAGL1, TMEM82, SUCLG2, ADGRB2, GSTM3P1, ARHGEF18, HMX3, FRZB, CA9, SCAMP5, GCG, SLC22A23,
KLC4, GLTPD2, NCAM1, TRIM14, NOP53, NEUROD1, RAP1GAP, IGSF9B, GRIK4, KHK, IGSF3, DGAT1, CIB2, TMEM238, DGKZ, TPRN, SCN4B, HNRNPA3P16, IGLON5, AFG3L2, CAMK2N1, TPSG1, GIP, CTB-60B18.23, NOL4L,
NYAP1, UNC5CL, MST1, TNFRSF14, CACNA2D2, DVL1, GPA33, GFRA3, KRT16P2, HEPH, DCAF11, DHX38, EPS8L3, LPCAT4, EVPL, SEMA4G, FBRSL1, PRKCZ, C1orf115, GRAMD4, ACSS2, TJP2, ANPEP, ENTPD6, CPSF1,
TNRC18, FURIN, PKP3, C1orf116, PHETA1, NUTM2F, TRIM21, F7, URAD, WWP2, TRARG1, MUC2, SPINK1, PRR13P4, MYORG, HDGF, TLE3, HNRNPUL2-BSCL2, HPCAL1, TPRG1L, ACACB, DYNLL1P3, NAGS, H1-10, PNLIPRP2
